Phenotype: fertile (part 3 of 4)
Species: Drosophila melanogaster
Database: FlyBase phenotype annotations (phenotypic class, or the anatomical structure affected)
Description: A phenotype that is the ability to produce fertilized eggs as a result of mating.
Identifier: FBcv:0000374
Parent terms: is a phenotypic class
Child terms with annotated genes: semi-fertile (170); male fertile (437); female fertile (371)
Aspect: phenotypic class
Further genes annotated only to more specific terms: 523

Genes whose perturbation gives this phenotype, continued:
- Gli: Gli<k09033>; Gli<EY11600>
- glob3: glob3<e01184>
- GluRIA: GluRIA<f05411>
- GM130: GM130<Δ23> PMID:24835455
- Gmd: Gmd<EY06408>
- GMF: GMF<1> PMID:25308079
- goe: goe<EY01697>; goe<f02939>
- Gos28: Gos28<EY14669>
- Got1: Got1<Crimea> PMID:3106567
- Got2: Got2<unspecified> PMID:3106567
- Gp210: Gp210<EY02156>
- Gp93: Gp93<EY06213>
- Gpdh1: Gpdh1<EY01534>
- Gprk2: Gprk2<PL00297>; Gprk2<EY09213>
- Gr23a: Gr23a<d07944>
- Gr28b: Gr28b<c01884>
- Gr2a: Gr2a<f01153>
- Gr64a: Gr64a<GE24923> PMID:17715294
- Gr8a: Gr8a<1> PMID:22279227
- Gr93a: Gr93a<f01688>; Gr93a<f01688> PMID:19246397
- Gr94a: Gr94a<EY09278>
- Gr97a: Gr97a<f06215>
- Gr98b: Gr98b<1> PMID:26568264
- Graf: Graf<EY09461>
- Grasp65: Grasp65<del> PMID:29017032
- Grip75: Grip75<f05483>
- Grip91: Grip91<d09268>
- grp: grp<EY09600>; grp<EY11888>; grp<06034> PMID:16203987; 1 more
- grsm: grsm<EY07602>
- Grx1: Grx1<PL00166>
- GstD11: GstD11<f03487>
- GstD2: GstD2<f00583>
- GstE1: GstE1<e00657>
- GstE11: GstE11<EY08313>
- GstE7: GstE7<e01100>; GstE7<EY09142>
- GstO1: GstO1<LL04542> PMID:30347459
- GstO2: GstO2<1> PMID:22219196; GstO2<EY14902>
- GstO3: GstO3<EY06649>
- GstS1: GstS1<EY07338>
- GstT4: GstT4<f06400>
- Gug: Gug<EY14339>
- gus: gus<f04367>
- GXIVsPLA2: GXIVsPLA2<f00744>
- Gyc76C: Gyc76C<e03087>; Gyc76C<EY02825>
- Gyc89Da: Gyc89Da<e01821>
- Gycbeta100B: Gycβ100B<PL00571>
- H: H<ΔM1> PMID:27713501; H<ΔM2.w+> PMID:27713501; H<ΔM3> PMID:27713501; 9 more
- H15: H15<nmr-210> PMID:25614583
- Hacd2 (3-hydroxyacyl-CoA dehydratase 2): Hacd2<EY08894>
- haf: haf<EY08668>
- Hand: Hand<ko> PMID:17904115
- Hao: Hao<EY09695>
- Haspin: Haspin<128> PMID:33836043
- Hat1: Hat1<Δ130> PMID:31784689; Hat1<Δ184> PMID:31784689; Hat1<Δ57> PMID:31784689
- Hayan (hayan): Hayan<1> PMID:22227521
- hb: hb<f00586>
- hbs: hbs<c06523>
- HBS1: HBS1<EY09557>
- Hcf: Hcf<e02291>
- Hcs: Hcs<EY14537>
- HDAC1: HDAC1<15-1> PMID:10655219
- HDAC4: HDAC4<EY08910>; HDAC4<EY06270>
- HDAC6: HDAC6<KO> PMID:20444973; HDAC6<EY09607>
- Hel25E: Hel25E<e02545>
- Hen1 (Hen1 methyltransferase): Hen1<EY10775>
- heph: heph<EY13208>; heph<PL00536>
- her: her<f03287>
- Herc4: Herc4<G5486> PMID:26508789
- Herp: Herp<29c2>
- Hers: Hers<EY12028>
- Hexim: Hexim<EY16325>; Hexim<e03375>; Hexim<EY14285>
- Hexo1: Hexo1<e00001>
- Hexo2: Hexo2<f04129>
- hfp: hfp<13> PMID:11879639
- Hgsnat: Hgsnat<EY13678>; Hgsnat<EY08878>
- HGTX: HGTX<KO> PMID:39739532
- hh: hh<h9D> PMID:7958947
- HHEX: HHEX<e01316>
- hig: hig<f06695>
- Hip14: Hip14<EY09853>
- Hipk: Hipk<EY11773>; Hipk<EY12599>
- His3.3B: His3.3B<K9R> PMID:29133298
- His4:CG31611: His4:CG31611<EY10561>
- His4r: His4r<Δ> PMID:30530664; His4r<Δ42> PMID:33649489
- Hk (Hyperkinetic): Hk<EY10029>; Hk<2>
- Hmbs (Hydroxymethylbilane synthase): Hmbs<EY08420>
- Hmgcr: Hmgcr<EY04833>
- HmgD: HmgD<EY03609>
- Hmgs: Hmgs<EY06505>
- Hml: Hml<f03374>
- Hmt-1: Hmt-1<LA00983>
- Hmt4-20: Hmt4-20<EY07422>; Hmt4-20<174> PMID:18493056; Hmt4-20<109> PMID:18493056
- Hnf4: Hnf4<KG08976>
- hng2 (hinge2): hng2<c02812>
- HnRNP-K: HnRNP-K<EY09813>
- hoe1 (hoepel1): hoe1<EY16232>; hoe1<f00446>
- hog: hog<1> PMID:23977313
- homer: homer<R102> PMID:11784787
- hook: hook<16> PMID:9927460; hook<21> PMID:9927460; hook<11> PMID:9927460; 9 more
- how (held out wings): how<E7-3-4>
- HP1c: HP1c<f04929>
- HP4: HP4<41> PMID:18162556; HP4<EY01733> PMID:17255947
- HP5: HP5<EY10901> PMID:17255947; HP5<EY10901>
- Hph: Hph<f03923>; Hph<EY02317>
- hppy: hppy<SH1261> PMID:20457147; hppy<Δ2> PMID:26364751; hppy<Δ1> PMID:26364751
- Hr3: Hr3<EY10268>
- Hr39: Hr39<EY04579>
- Hr83: Hr83<EY10050>
- Hr96: Hr96<1> PMID:16814731
- Hrb98DE: Hrb98DE<ZCL0588>
- hrg: hrg<P1> PMID:8979376; hrg<k07618> PMID:12456666; hrg<EY10340>
- hrm: hrm<Δ1> PMID:30318245
- Hs3st-A: Hs3st-A<d07752>; Hs3st-A<e00779>
- Hs6st: Hs6st<EY09299>
- Hsc70-3: Hsc70-3<EY11233>
- Hsepi: Hsepi<d12> PMID:24133213; Hsepi<d13> PMID:24133213
- Hsf: Hsf<4> PMID:9171358
- Hsp22: Hsp22<EY09909>
- Hsp26: Hsp26<EY10556>
- Hsp27: Hsp27<EY01101>; Hsp27<EP3583> PMID:18229455; Hsp27<-0.7> PMID:18229455
- Hsp67Bc: Hsp67Bc<d06009>; Hsp67Bc<0> PMID:35434490; Hsp67Bc<0> PMID:32943578
- Hsp70Aa: Hsp70Aa<EY09953>
- Hsp83 (Heat shock protein 83): Hsp83<EY02456>
- htt: htt<98E2> PMID:19380309
- Hus1-like: Hus1-like<EY14510>; Hus1-like<EY14510> PMID:20078428
- hzg: hzg<c02324>
- ics: ics<BG02577> PMID:15596544
- Ide: Ide<KO> PMID:20493190
- Idgf4: Idgf4<d00895>
- Idh: Idh<EY10539>
- Idh3a (Isocitrate dehydrogenase 3a): Idh3a<d06039>
- Idh3b: Idh3b<EY00276> PMID:21075834
- if: if<3> PMID:9539430
- ifm(2)RU3: ifm(2)RU3<1> PMID:10471711
- ifm(2)RU4: ifm(2)RU4<1> PMID:10471711
- ifm(2)RU6: ifm(2)RU6<1> PMID:10471711
- Ifrd1: Ifrd1<EY11632>
- Ih: Ih<1> PMID:22574167; Ih<f03355> PMID:22314484; Ih<f01485> PMID:22314484; 1 more
- ihog: ihog<GLC> PMID:20048000; ihog<DC1> PMID:21044292; ihog<e02142> PMID:16630821
- IKKbeta: IKKβ<EY02434>
- Ilp6: Ilp6<4591> PMID:20059957
- imd: imd<f02746>; imd<EY08573>
- Iml1: Iml1<e00227>
- Imp: Imp<PTT> PMID:18282112; Imp<KH3>; Imp<KH4>; 3 more
- ImpE1: ImpE1<f03112>
- ImpL2: ImpL2<EY16442>
- inaC: inaC<e00783>
- inaE (inactivation no afterpotential E): inaE<EY07741>; inaE<d06177>
- inc: inc<f00285>
- Indy: Indy<206> PMID:11118146; Indy<EY01458>; Indy<EY13297>; 2 more
- ine: ine<d07155>
- Ing3: Ing3<e00652>; Ing3<EY13146>
- Ing5: Ing5<EY13364>
- Ino80: Ino80<EY09251>; Ino80<Tel-1> PMID:11805059
- INPP5E: INPP5E<1> PMID:26723017; INPP5E<MI02221> PMID:26723017
- insc: insc<EY09668>
- IntS11: IntS11<StrepII-3XFLAG>; IntS11<StrepII-3XFLAG> PMID:40991927
- IntS6: IntS6<EY03358>
- inv: inv<Δ24> PMID:25172431; inv<en80> PMID:30662949; inv<Δ32> PMID:25172431
- Inx7 (Innexin 7): Inx7<KG01808>
- IP3K1: IP3K1<EY09888>
- IP3K2: IP3K2<d03393>; IP3K2<wy-P>; IP3K2<d06417>; 1 more
- Ir21a: Ir21a<c02720>
- Ir25a: Ir25a<2> PMID:21220098
- Ir31a: Ir31a<f06333>
- Ir67c: Ir67c<f03494>
- Ir68a: Ir68a<c04139>
- Ir8a: Ir8a<1> PMID:21220098
- Iris: Iris<c05310>
- Itgbn: Itgbn<1> PMID:15469969; Itgbn<2> PMID:15469969
- Jabba: Jabba<zl01> PMID:23084995
- jar: jar<EY06619>; jar<G-tail.Hsp83.GFP> PMID:16571671; jar<C865> PMID:10523504
- Jarid2: Jarid2<EY02717> PMID:17970746; Jarid2<EY02717>
- jbug: jbug<133> PMID:34173831; jbug<30> PMID:34173831; jbug<EY12526b>
- jdp: jdp<c01474>
- Jhbp12: Jhbp12<c05519>
- Jheh1: Jheh1<d08367>
- Jheh3: Jheh3<EY09329>
- jigr1: jigr1<EY06847>
- JIL-1: JIL-1<unspecified> PMID:2505058; JIL-1<EP3657> PMID:11371341; JIL-1<EY13085>; 1 more
- jim (jim): jim<OVK>; jim<OVK> PMID:10446279; jim<EY14946>
- JMJD5: JMJD5<e01240>
- JMJD6: JMJD6<FM1> PMID:17522160
- jp: jp<d04563>
- js: js<mCherry> PMID:35595239
- jub: jub<e03614>
- jumu: jumu<EY10708>
- Jupiter: Jupiter<G00147>; Jupiter<EY12643>
- jus: jus<f04904>
- Kah: Kah<f06749>
- KaiR1D: KaiR1D<f03502>
- Kal1: Kal1<d01966>
- Kank: Kank<Δ> PMID:25203404
- Kap-alpha3: Kap-α3<D165> PMID:14704178; Kap-α3<D93> PMID:14704178; Kap-α3<S033513> PMID:14704178
- kar: kar<f06017>
- kat-60L1: kat-60L1<c01236>
- kay: kay<EY12710>
- Kaz: Kaz<c01438>
- KCNQ: KCNQ<EY08364>; KCNQ<370> PMID:17360457; KCNQ<186> PMID:17360457
- Kdm2: Kdm2<EGFP> PMID:30233643; Kdm2<1> PMID:30233643; Kdm2<2> PMID:30233643
- Kdm3: Kdm3<EY10122>
- Kdm4A: Kdm4A<Δ> PMID:23195220
- Kdm4B (Lysine demethylase 4B): Kdm4B<EY10737>
- Kebab: Kebab<Δ57> PMID:21912673; Kebab<Δ52> PMID:21912673; Kebab<Δ21> PMID:21912673; 5 more
- kek5: kek5<Δ1> PMID:19013143; kek5<EY05915>; kek5<fe148> PMID:19013143; 1 more
- key: key<c02831>
- Kg: Kg<V>
- kibra: kibra<EY03746>
- kirre: kirre<e03862>
- kis: kis<EY12846>
- klar: klar<1> PMID:9491895; klar<SC2> PMID:23457459; klar<EY08325>; 2 more
- Klf15 (Kruppel-like factor 15): Klf15<f06447>
- Klp10A (Kinesin-like protein at 10A): Klp10A<f03956>
- Klp54D: Klp54D<3> (recessive) PMID:27932541
- Klp68D: Klp68D<EY00199>
- Kmn1 (kinetochore Mis12-Ndc80 network component 1): Kmn1<f06049>
- kmr (kramer): kmr<f01731>
- kn: kn<ΔL1.3> PMID:32706334; kn<ΔL0.5> PMID:32706334
- kni: kni<d10922>
- ko: ko<PL00081>
- koi: koi<58> PMID:18820457; koi<80> PMID:18820457; koi<84> PMID:18820457; 3 more
- koko: koko<EY16502>
- Kpc1: Kpc1<c06604>
- kra: kra<EY11022>; kra<f05932>
- kraken: kraken<EY11826>
- Krn: Krn<9-6-A> PMID:16712835
- KrT95D: Pacs<EY12552>
- Ktch (Ketchup): Ktch<e03142>
- kuk: kuk<EY07696>
- Kul: Kul<CR00477-TG4.1> PMID:30726744
- kumpel: kumpel<f00513>; kumpel<22> PMID:34897385
- Kyat: Kyat<e00299>
- L: L<K>; L<ro>
- l(1)G0289: l(1)G0289<EY09849>
- l(2)37Cb: l(2)37Cb<ts2> PMID:8683095; l(2)37Cb<3> PMID:8683095
- l(2)38EFe (lethal (2) 38EFe): l(2)38EFe<18>
- l(2)k01209: l(2)k01209<EY03742>
- l(2)k05819: l(2)k05819<EY08271>
- l(2)k14505: l(2)k14505<EY04514>
- l(3)04053: l(3)04053<EY01744>
- l(3)87Df: l(3)87Df<EY12045>
- l(3)L1231: l(3)L1231<EY14558>
- L2HGDH: L2HGDH<f02237>
- lab: lab<PL00449>
- Lam: Lam<EY08333>
- lama: lama<EY01334>; lama<716> PMID:8892229; lama<615> PMID:8892229; 3 more
- Lamp1 (Lamp1): Lamp1<EY09768>
- lap: lap<EY11719>
- Larp4B: Larp4B<EY15686>; Larp4B<f07116>
- lawc: lawc<KG09043>; lawc<EY08588>
- lbl: lbl<f02857>
- ldbr: ldbr<d00740>
- Leash: Leash<d02595>
- Lerp: Lerp<F6> PMID:26405051
- lft: lft<TG2> PMID:19710173
- lili: lili<EY06164>
- lilli: lilli<EY11976>; lilli<EY12936>; lilli<EY13253>
- LIMK1: LIMK1<2> PMID:16529736; LIMK1<EY08757>; LIMK1<1> PMID:16529736; 1 more
- lin-28: lin-28<Δ1> PMID:26487778
- link: link<e04231>
- Lint-1 (l(3)mbt interacting protein 1): Lint-1<1> PMID:29511022; Lint-1<d10843>
- Lip2: Lip2<f06907>
- Lip4: Lip4<f07089>
- Liprin-gamma: Liprin-γ<f01268>
- Lis-1 (Lissencephaly-1): Lis-1<EY11274>
- Lk6 (Lk6 kinase): Lk6<15> PMID:15649360; Lk6<25> PMID:15649360; Lk6<38> PMID:15649360; 3 more
- LKRSDH: Lkrsdh<f02099>; Lkrsdh<EY10762>
- lky: lky<KO> PMID:36342916
- LManI: LManI<f06685>
- lmgA: lmgA<d09381>
- Lmpt: Lmpt<c04937>; Lmpt<EY11877>
- lncRNA:cherub: lncRNA:cherub<DEL> PMID:29580384; lncRNA:cherub<promDEL> PMID:29580384
- lncRNA:CR32582 (long non-coding RNA:CR32582): lncRNA:CR32582<e03916>
- lncRNA:CR32660: lncRNA:CR32660<EY11345>
- lncRNA:CR9162: lncRNA:CR9162<d03190>; lncRNA:CR9162<EY13854>
- lncRNA:CRG: lncRNA:CRG<Δ1877> PMID:23074190
- lncRNA:Hsromega: lncRNA:Hsrω<56> PMID:21399957; lncRNA:Hsrω<66> PMID:21399957
- lncRNA:roX1 (long non-coding RNA on the X 1): lncRNA:roX1<MB710> PMID:9038336
- lncRNA:SMRG: lncRNA:SMRG<M> PMID:30526271
- Lnk: Lnk<d07478>
- loaf: loaf<PL00129>; loaf<PL00510>
- loco: loco<EY04589>; loco<rC56>
- lok: lok<p6> PMID:14729967; lok<p6> PMID:25205668
- lola: lola<EY10040>
- lost: lost<ZCL3169>; lost<EY11645>
- lov: lov<47> PMID:23620738; lov<91Y> PMID:11777172
- lovit: lovit<1> PMID:31042461
- LPCAT: LPCAT<EY07993>
- LpR1: LpR1<c04916>
- LpR2: LpR2<EY07715b>
- LRP1: LRP1<EY07878>
- Lsd-2: Lsd2<1> PMID:14550535; Lsd2<KG00149> PMID:16051169
- Lsm10: Lsm10<f06616>
- Lsp1alpha: Lsp1α<o> PMID:1703957
- Lsp1gamma (Larval serum protein 1 gamma): Lsp1γ<o> PMID:1703957
- ltl: ltl<c06895>
- lush: lush<1> PMID:9755202
- lz: lz<A27.1F1>
- Lztr1: Lztr1<1> PMID:35467524; Lztr1<2> PMID:35467524
- m: m<33d>; m<31a>; m<33c>
- M6: M6<EY07032>
- mab-21: mab-21<f02334>
- Mad: Mad<Ez> PMID:9502722
- mad2: mad2<Δ> PMID:17417628
- mal: mal<F1>; mal<2>
- mam (mastermind): mam<40-rv5>; mam<EY08654>
- MAN1: MAN1<KG06361> PMID:18723885
- Map205: Map205<15.6> PMID:1309812
- mars: mars<f07689>; mars<91> PMID:19174464
- mask: mask<EY08185>
- mav: mav<ko> PMID:30157422
- Mayo: Mayo<e03837>
- mbc: mbc<32-2>
- MBD-like: MBD-like<EY04582> PMID:15537686
- mbf1: mbf1<3> PMID:15306851; mbf1<1> PMID:15306851; mbf1<2> PMID:15306851; 1 more
- mbt: mbt<EY08341>
- mc: mc<2>
- Mccc1: Mccc1<PL00054>
- Mcm5: Mcm5<A7> PMID:17565942
- Mcm7: Mcm7<f03462>
- Mco3: Mco3<C359> PMID:21346125
- MCPH1 (Microcephalin): MCPH1<EY11307>; MCPH1<EY11307> PMID:17895362
- Mctp: Mctp<e00415>
- MCU: MCU<c03230>; MCU<EY01803>
- Mdh1: Mdh1<EY08761>
- mdu: mdu<EY02042>
- Mec2 (Mec2): Mec2<f01352>; Mec2<f06342>
- MED19: MED19<f07123>
- MED6 (Mediator complex subunit 6): MED6<EY05087>
- mEFTs: mEFTs<EY11271>
- mEFTu2: mEFTu2<f00932>
- Megf8: Megf8<HSC> PMID:35944997
- mei-217: mei-217<f04441>
- mei-218: mei-218<f04441>
- mei-9: mei-9<EY14578>; mei-9<f01366>
- Mekk1: Mekk1<EY11461>; Mekk1<EY02276>; Mekk1<PL00439>
- mel: mel<1>
- melt: melt<EY08351>
- Men-b: Men-b<EY01197>
- MESK2: MESK2<EY04505>
- meso18E: meso18E<EY07842>
- MESR6 (Misexpression suppressor of ras 6): MESR6<LA00259>
- metro: metro<47> PMID:20427642
- Mettl14 (Methyltransferase like 14): Mettl14<e00875>
- Mettl4: Mettl4<c00109>
- Mettl5: Mettl5<Δ2AA> PMID:32350990; Mettl5<DfMax1>; Mettl5<EY06431>; 2 more
- mew: mew<EY09631>
- mex1: mex1<c04603>
- mfrn (mitoferrin): mfrn<EY01302>
- MFS10: MFS10<d05929>
- MFS12: MFS12<f05501>
- MFS15: MFS15<EY06280>
- MFS16: MFS16<EY13660>
- MFS9 (Major Facilitator Superfamily Transporter 9): VGlut2<f05992>
- Mgat2: Mgat2<EY07798>
- mgr: mgr<e00315>
- Mgstl: Mgstl<E41> PMID:10940555; Mgstl<E65> PMID:10940555; Mgstl<E8> PMID:10940555; 1 more
- Mhc: Mhc<5>; Mhc<Ifm(2)RU1-3> PMID:17546092; Mhc<Ifm(2)RU1-4> PMID:17546092
- Mi-2: Mi-2<EY13252>
- mia: mia<EY07883>
- Mic26-27: Mic26-27<EY11938>
- Mical: Mical<unspecified> PMID:17350233
- MICAL-like: MICAL-like<f05713>
- MICU3: MICU3<e00391>
- milt (milton): milt<d03910>; milt<EY01559> PMID:16887820
- Mink: Mink<f02851>
- Miox: Miox<f01770>
- miple1: miple1<e03148>; miple1<Δ194> PMID:25380037
- miple2: miple2<Δ396> PMID:25380037; miple2<c04774>
- Mipp1: Mipp1<f05233>
- mir-252: mir-252<IM11> PMID:30582233
- mir-278: mir-278<mirvana-1> PMID:16443211
- mir-285: mir-285<KO.w-> PMID:28265104
- mir-310: mir-310<L70> PMID:26222315
- mir-311: mir-311<L70> PMID:26222315
- mir-312: mir-312<L70> PMID:26222315
- mir-977: mir-977<KO> (male) PMID:29792159; mir-977<KO2> (male) PMID:29792159
- mir-9a: mir-9a<E39> PMID:17015424; mir-9a<J22> PMID:17015424
- mir-bft: mir-bft<EY04690>
- mira: mira<1B2-2.αTub67C.mGFP6> PMID:21625003; mira<1A4-1.αTub67C.mGFP6> PMID:21625003
- mit: mit<1> PMID:4206459
- Mkp: Mkp<EY08642>
- Mkrn1: Mkrn1<EY14602>
- mld: mld<EY12290>; mld<c00300>
- mle: mle<e04702>
- mlt: mlt<EY02157>
- mnb (minibrain): mnb<EY14320>
- mnd (minidiscs): mnd<EY00526>
- Mnn1: Mnn1<Δ46> PMID:16930585; Mnn1<e200> PMID:15333582; Mnn1<e173> PMID:16260610; 2 more
- Mnr: Mnr<f02961>
- Mnt: Mnt<KG10369>; Mnt<2> PMID:16055719; Mnt<1> PMID:16055719; 1 more
- mo: mo<1>
- Moca-cyp: Moca-cyp<EY06157>; Moca-cyp<KG10533>
- modSP (modular serine protease): modSP<f01711>
- Moe: Moe<NES> (paternal effect) PMID:33606336; Moe<hs.GFP> PMID:9356175
- Mondo: Mondo<EY00908>
- Mov10: Mov10<f07741>
- Mp: Mp<f03008> PMID:21477650; Mp<f07253> PMID:21477650; Mp<f07253>
- Mpc1: Mpc1<d00809>
- Mpi: Mpi<EY15077>
- Mps1: Mps1<Exc23> PMID:17630834
- Mpv17: Mpv17<f00774>
- mr: mr<EY04503>
- mre11 (meiotic recombination 11): mre11<R565A> PMID:29695495; mre11<R559A> PMID:29695495; mre11<R563A> PMID:29695495; 2 more
- MRP: MRP<EY11919>
- Mrp4: Mrp4<M1> PMID:25474322; Mrp4<M2> PMID:25474322
- mRpL1 (mitochondrial ribosomal protein L1): mRpL1<EY16600>
- mRpL20: mRpL20<e01458>
- mRpL3: mRpL3<f06448>
- mRpL47 (mitochondrial ribosomal protein L47): mRpL47<EY10122>
- mRpL9: mRpL9<EY11025>
- mRpS2: mRpS2<EY10086>
- mrt: mrt<EY10964>
- Mrtf: Mrtf<f00366>
- msb1l: msb1l<EY10753>
- msc: msc<1>
- msd1: msd1<c04570>
- Msh6 (Msh6): Msh6<EY07308>
- msi: msi<EY07912>; msi<900>
- msl-1 (male-specific lethal 1): msl-1<EY09390>
- mspo: mspo<c26> PMID:9205137
- MsrA: MsrA<EY05753>
- mst: mst<f07363>
- Mst84B (Male-specific transcript 84B): Mst84B<PL00286>
- Mt2: Mt2<149> (male) PMID:29444437; Mt2<149> PMID:19412177; Mt2<99> PMID:20679393; 1 more
- MTA1-like: MTA1-like<EY10750>
- mtd: mtd<EY04695>; mtd<3>
- mtDNA-helicase: mtDNA-helicase<e02224>
- MTF-1: MTF-1<140-1R> PMID:12505988; MTF-1<61-2R> PMID:12505988; MTF-1<53-1R> PMID:12505988
- mth: mth<1> PMID:9794765
- mthl1: mthl1<EY16157>
- mthl2: mthl2<e01373>
- mthl3: mthl3<EY08706>
- Mtl: Mtl<Δ> PMID:11919634; Mtl<f07113>
- Mtpalpha: Mtpα<KO> PMID:22342726
- Mtpbeta: Mtpβ<KO> PMID:22342726
- mts: mts<EY12638>
- mtSSB: mtSSB<f02505>
- mu2: mu2<PL00250>
- Muc14A: Muc14A<f00286>
- Muc55B: Muc55B<f06287>
- Muc91C: Muc91C<PL00161>
- Mul1: Mul1<EY12156>
- Mur29B: Mur29B<f00026>
- mura: mura<EY15210>; mura<EY03448>; mura<EY11688>
- mus201: mus201<D1> PMID:1474914
- mus208: mus208<B1> PMID:1474914
- mus211: mus211<B1> PMID:1474914
- mus301: mus301<KG09098>
- mus302: mus302<e03112>; mus302<EY10081>
- mus306: mus306<D1> PMID:6785044
- mus81 (mus81): mus81<5.1> PMID:17075047; mus81<Nhe> PMID:17603121
- muskelin: muskelin<f04338>
- Mvb12: Mvb12<e04401>
- Mvl: Mvl<EY09165>
- mwg: mwg<1>
- Myc: Myc<P0>
- Myo10A: Myo10A<f03968>
- Myo31DF: Myo31DF<EY08859>; Myo31DF<L152> PMID:16598258; Myo31DF<EY05054>; 3 more
- Myo61F: Myo61F<1> PMID:25659376
- Myo95E: Myo95E<1> PMID:25659376
- mys (myospheroid): mys<GFP> PMID:25754646
- N (Notch): N<Ax-16> PMID:9725840; N<nd-1-dse>
- na: na<e04385>
- Naa15-16: Naa15-16<EY07055>
- Naa20B: Naa20B<f03572>
- Naa30A (N(alpha)-acetyltransferase 30 A): Naa30A<EY10202>
- Naa40: Naa40<c06246>; Naa40<f05191>
- Naa80 (N(alpha)-acetyltransferase 80): Naa80<EY05087>
- nAChRalpha1: nAChRα1<EY09706>
- nAChRalpha6: nAChRα6<DAS1>; nAChRα6<EY13897>; nAChRα6<DAS2>
- nAChRalpha7: nAChRα7<EY10801>
- Nagk: Nagk<d06481>
- Naglu: Naglu<EY12536>
- Nak: Nak<f04720>; Nak<1> PMID:22017988; Nak<2> PMID:22017988
- nanos: nanos<EY01331>
- Nap1: Nap1<EY08596>
- NaPi-T: NaPi-T<e02874>
- NAT1: NAT1<EY08892>
- Naxd: Naxd<e03196>
- Naxe: Naxe<f02346>
- Nbr (Nibbler): Nbr<EY04057>
- nbs (nbs): nbs<434> PMID:18772376; nbs<EY15506>
- Ncc69: Ncc69<PL00618>
- ncd: ncd<EY03397>
- Nckx30C: Nckx30C<e00401>
- nclb: nclb<EY10712>
- ND-13B: ND-13B<EY07792>
- ND-30: ND-30<EY03664>
- ND-MLRQ: ND-MLRQ<f00651>
- Ndfip: Ndfip<EY11963>
- Ndg: Ndg<Δ0.4> PMID:30567930; Ndg<Δ1.4> PMID:30567930
- NdufV3: NdufV3<e04370>
- Neb-cGP: Neb-cGP<f02352>
- Nedd4: Nedd4<GS13178>
- nemy: nemy<EY00991>
- neo: neo<d07781>
- Nepl10: Nepl10<d03669>
- Nepl12: Nepl12<f00626>
- Nepl15: Nepl15<ko67> PMID:33483521; Nepl15<ko88> PMID:33483521
- nes: nes<f07294>
- nesd: nesd<EY08338>; nesd<EY11086>
- Neto: Neto<f02335>
- ney: ney<1>
- Nf1: Nf1<P2> PMID:9115203; Nf1<P1> PMID:9115203; Nf1<c00617>
- NFAT: NFAT<Δb> PMID:17368199; NFAT<Δa2> PMID:17368199; NFAT<Δab> PMID:17368199; 2 more
- Nha1: Nha1<f02140>
- Nhe2: Nhe2<EY11323>
- NijA: NijA<D3> PMID:23028562
- NimA: NimA<j-676>; NimA<49j>
- Nin: Nin<null.R> PMID:30626718
- ninaG: ninaG<e00313>
- NK7.1: NK7.1<EY06677>
- Nlg1: Nlg1<PL00132>
- Nlg2: Nlg2<KO70> PMID:21228178; Nlg2<KO17> PMID:21228178
- Nlg3: Nlg3<KO127> PMID:25228693; Nlg3<KO88> PMID:25228693
- Nlg4: Nlg4<KO10> PMID:28912273; Nlg4<KO7> PMID:28912273
- Nmdmc: Nmdmc<EY08061>
- nmo: nmo<PL00028>
- Noa36: Noa36<EY11217>
- nod: nod<f04008>; nod<EY01772>
- Non3: Non3<197>; Non3<310>
- nonA: nonA<f00870>
- nonA-l: nonA-l<EY05999>
- nonC: nonC<32AP> PMID:17196039
- nord: nord<22A> PMID:35037619; nord<MI06414> PMID:35037619; nord<3D> PMID:35037619
- Nos: Nos<1> PMID:24512689; Nos<f02469>; Nos<Δ15> PMID:24512689
- Nost: Nost<ff016> PMID:30733382; Nost<df004> PMID:25413347; Nost<df004> PMID:30733382; 2 more
- Not10: Not10<e03672>
- Npc2a: Npc2a<271> PMID:17804599; Npc2a<239> PMID:17804599; Npc2a<376> PMID:17804599
- Npc2b (Niemann-Pick type C-2b): Npc2b<18> PMID:17804599; Npc2b<19> PMID:17804599; Npc2b<22> PMID:17804599
- Npc2f: Npc2f<f00379>
- NPFR: NPFR<c01896>
- Nplp1: Nplp1<EY11089>
- Nplp3: Nplp3<e01799>
- Nrg: Nrg<G00305>; Nrg<ibx> PMID:10876654
- Nrt: Nrt<1> PMID:9491984; Nrt<EY01507>; Nrt<5> PMID:9491984
- Nrx-1: Nrx-1<d08766>; Nrx-1<Δ80> PMID:17498701; Nrx-1<Δ83> PMID:21228178; 4 more
- Ns4: Ns4<c06563>
- NSD: NSD<ds46> PMID:30833342
- Nse1 (Non-SMC element 1): Nse1<X1>; Nse1<X2>
- NT1: NT1<41> PMID:19018662
- Nt5b: Nt5b<EY16248>
- NT5E-2: NT5E-2<d00824>
- Ntan1: Ntan1<EY08074>
- ntc: ntc<f03797>; ntc<f07259>
- Ntf-2r: Ntf-2r<EY05573>
- Ntl: Ntl<EY05549>
- nub: nub<62d>
- nuc1: nuc1<2> PMID:822279; nuc1<1> PMID:822279
- NUCB1: NUCB1<c01508> PMID:31557446; NUCB1<c01508>
- nudC (nudC): nudC<PL00045>
- nuf: nuf<EY07564>; nuf<e03568>
- numb: numb<EY16020>
- Nup358: Nup358<emGFP> PMID:31626769
- Nup58: Nup58<cc16-1>
- O-fut1 (O-fucosyltransferase 1): Ofut1<c02264>
- Oatp30B: Oatp30B<e00405>
- Obp44a: Obp44a<f02697>
- Obp83b: Obp83b<f00970>
- Obp83ef: Obp83ef<e00978>
- Oce: Oce<1>
- Ocrl: Ocrl<KI> PMID:26700726; Ocrl<EY15890>
- Oct-TyrR: Oct-TyrR<PL00460>; Oct-TyrR<PL00408>
- Octalpha2R: Octα2R<f03483>
- Octbeta1R: Octβ1R<f02819>
- Octbeta2R: Octβ2R<f05679>
- Odj: Odj<f00521>
- Ogg1: Ogg1<f08013>
- ogre: ogre<f07788>
- ohgt: ohgt<Ex2> PMID:27702999
- okr: okr<782> PMID:12799415
- olfA: olfA<x1> PMID:2121923; olfA<x8> PMID:2121923; olfA<x11> PMID:2121923; 3 more
- olfB: olfB<x4> PMID:2121923
- omd: omd<EY03622>
- ome (omega): ome<c01991>
- omm: omm<1>
- onecut: onecut<e00113>
- Opbp (Optix-binding protein): Opbp<EY09071>
- opm: opm<e03849>
- or (orange): or<1>
- Or10a: Or10a<f03694>
- Or42a (Odorant receptor 42a): Or42a<f04305>
- Or42b: Or42b<EY14886>
- Or43b: Or43b<3> PMID:14586020; Or43b<2> PMID:14586020; Or43b<1> PMID:14586020; 2 more
- Or49a: Or49a<e02161>
- Or85d: Or85d<f05736>
- Orai: Orai<EY01467>; Orai<EY11818>
- orb: orb<EY08547>
- Ork1: Ork1<d09258>
- ORMDL: ORMDL<e03591>
- ort: ort<e02083>
- osh (outshifted): osh<1>
- Osi2: Osi2<c05210>
- Osi23: Osi23<2> PMID:31006566; Osi23<1> PMID:31006566
- Osi8: Osi8<1> PMID:36217142
- osk: osk<KI.sfGFP> PMID:37053289
- osp: osp<1>
- Ostgamma: Ostγ<EY16757>
- otu: otu<PR7> PMID:8436274; otu<PR14> PMID:8436274; otu<PR4A> PMID:8436274; 4 more
- out: out<EY09673>
- ovo: ovo<KG10083>
- ox: ox<EY03539>
- oys: oys<EY11713>
- p: p<3-B156> PMID:8776866
- p120ctn: p120ctn<308> PMID:12551951
- p130CAS: p130CAS<1> PMID:20808771
- p23: cPges<EY05607>
- p24-1: p24-1<EY12314>
- P32: P32<f03188>
- p38a: p38a<1> PMID:15514678
- p53: p53<11-1B-1> PMID:14729967; p53<EY09278>; p53<EY16724>; 1 more
- Pa1: Pa1<f01412>
- pad: pad<1> (recessive) PMID:16216235
- pall: pall<ko> PMID:25533207
- PAN2: PAN2<f00130>
- PAN3: PAN3<EY12470>
- PAPLA1: PAPLA1<EY03635>; PAPLA1<f04269>
- para (paralytic): para<EY15726>
- Paris: Paris<f07761>; Paris<f06292>
- park: park<c00062>
- Pat1: Pat1<e02477>; Pat1<EY15664>
- path: path<GFP> PMID:26735916
- Pax: Pax<EY11633>
- Pcd: Pcd<d02688>
- Pcif1: Pcif1<EY11352>
- Pcmt: Pcmt<f00979>
- Pde11 (Phosphodiesterase 11): Pde11<e02198>
- Pde1c: Pde1c<c04487>; Pde1c<f02409>
- Pde6: Pde6<PL00055>
- Pde8: Pde8<EY14436>; Pde8<EY10143>; Pde8<EY10946>
- Pde9: Pde9<EY06288>
- pdgy: pdgy<BG02662> PMID:22275878; pdgy<EY02124>
- Pdh: Pdh<PL00234>
- Pdi: Pdi<EY08113>; Pdi<74-1> PMID:12589680
- Pdk: Pdk<4018> PMID:9115642
- pdm2: pdm2<d09994>
- Pdp: Pdp<e02351>
- Pdp1: Pdp1<EY14882>
- Pdss2: Pdss2<EY12050>
- PDZ-GEF: PDZ-GEF<rv-1> PMID:12370312
- peg: peg<PL00486>
- PEK: PEK<EY09578>
- pelo: pelo<LA00223>
- Pen: Pen<EY09095>
- peo: peo<c00428>
- Pepck2: Pepck2<e03788>
- pers (persimmon): pers<1>
- Pex11ab: Pex11ab<LA00967>
- Pex16: Pex16<EY05323>
- Pex6: Pex6<EY09695>
- Pgam5: Pgam5<1> PMID:21151955
- Pgam5-2: Pgam5-2<f03854>
- Pgant1: Pgant1<EY03741>
- Pgant3 (Polypeptide N-Acetylgalactosaminyltransferase 3): Pgant3<EY05266>
- Pgant6: Pgant6<e00279>
- Pgant7: Pgant7<d11662>; Pgant7<EY12918>
- Pgd: Pgd<I>
- Pgi: Pgi<EY09730>
- Pgls (6-phosphogluconolactonase): Pgls<e04318>
- PGRP-LA: PGRP-LA<2A> PMID:23922788; PGRP-LA<e01930>
- PGRP-LB: PGRP-LB<Δ> PMID:22118526
- PGRP-LC: PGRP-LC<1> PMID:11872802; PGRP-LC<2> PMID:11872802
- PGRP-LE: PGRP-LE<112> PMID:15538387
- PGRP-SD: PGRP-SD<Δ3> PMID:15448690; PGRP-SD<sk1> PMID:27851910
- PH4alphaEFB: PH4αEFB<EY13295>
- PH4alphaMP: PH4αMP<f00581>
- pHCl-2: pHCl-2<e00225>
- Phf7: Phf7<ΔR> PMID:36548300
- PhKgamma: PhKγ<EY05998>; PhKγ<EY12008>
- phol: phol<EP559> PMID:12466196
- Pi3K21B: Pi3K21B<EY06407>
- Pi3K59F: Pi3K59F<e03961>
- Pi4KIIalpha: Pi4KIIα<c02099>
- PICK1: PICK1<ΔEP-147> PMID:19757495; PICK1<ΔEP-197> PMID:19757495
- Piezo: Piezo<KO> PMID:22343891
- Pif1: Pif1<EY10295>
- PIG-H: PIG-H<f04901>
- PIG-O (Phosphatidylinositol glycan anchor biosynthesis class O): PIG-O<EY07158>
- pigs: pigs<EY00480>
- Pink1: Pink1<G900> PMID:16672981
- Pino: Pino<EY06995>
- pio: pio<f04210>
- pip: pip<PL00393>
- pippin: pippin<EY16605>
- pirk (poor Imd response upon knock-in): pirk<EY00723> PMID:18692774
- pit (pitchoune): pit<f06954>
- pk: pk<f07080>; pk<f04137>
- PK1-R: PK1-R<f01726>
- PK2-R1: PK2-R1<f01901>
- PK2-R2: PK2-R2<f02573>
- Pka-C3: Pka-C3<EY03065>
- Pka-R1: Pka-R1<c06969>
- Pka-R2: Pka-R2<EY11550>; Pka-R2<EP2162> PMID:10781603
- Pkc53E (Protein C kinase 53E): Pkc53E<EY14093> PMID:22132213
- Pkc98E: Pkc98E<FRT> PMID:33789918
- Pkcdelta: Pkcδ<e04408>
- Pkn: Pkn<E.P> PMID:10323867
- Plap: Plap<EY10786>; Plap<d09025>
- Plc21C: Plc21C<c00245>
- Pldn: Pldn<Δ1> PMID:28317021
- pll: pll<e01040>
- Plod: Plod<EY11195>
- plu: plu<f03331>; plu<J4> PMID:8313891
- Plzf: Plzf<c06236>
- png: png<f02367>
- Pngl: Pngl<EY05022>
- PNPase: PNPase<EY09213>
- pnr: pnr<f04283>
- pnt (pointed): pnt<EY03254>; pnt<LA00739>
- pnut: pnut<EY03208>
- Poc1: Poc1<c06059> PMID:19293139; Poc1<c06059>; Poc1<k245> PMID:19293139
- pod-foot: pod-foot<1>
- pod1: pod1<BG02604> PMID:12948445
- PolD3: PolD3<EY15283>
- POLDIP2: POLDIP2<EY08866>
- PolH: PolH<EY07711>; PolH<Exc2.15> PMID:24553286
- Polr2A: Polr2A<EY06155>
- Polr2G (RNA polymerase II subunit G): Polr2G<c02314>
